Relations of Homo sapiens TM4SF4 in MSigDB transcription factor motif sets, through Pathway Commons

TM4SF4 has its expression controlled by HNF1A; PITX2.